Phenotype: oxidative stress resistance: decreased (hydrogen peroxide) (part 3 of 3)
Species: Saccharomyces cerevisiae S288C
Database: Saccharomyces Genome Database phenotype annotations
Parent terms: is a oxidative stress resistance: decreased

Genes whose perturbation gives this phenotype, continued:
- AFT1: null, homozygous diploid, competitive growth PMID:16738548; null, systematic mutation set PMID:19638689
- LCB1: null, heterozygous diploid, systematic mutation set PMID:24410772
- YBL065W: null, homozygous diploid, competitive growth PMID:16738548
- MRPL22: null, homozygous diploid, competitive growth PMID:16738548
- RPL30: null, heterozygous diploid, systematic mutation set PMID:24410772
- YBR099C: null, homozygous diploid, systematic mutation set, 1 hour treatment PMID:12077312; null, homozygous diploid, competitive growth PMID:16738548
- PDC5 (indolepyruvate decarboxylase 5): null, homozygous diploid, competitive growth PMID:16738548
- AEP2: null, homozygous diploid, competitive growth PMID:16738548
- HXT2: null, classical genetics, significant decrease in colony formation in the null mutant of genes with UUC-enriched transcripts,  PMID:32053677
- COA1: null, homozygous diploid, competitive growth PMID:16738548
- HEF3: null, classical genetics, elevated temperature (39°C), growth defect on plates containing H2O2 and incubated at elevated temperatures PMID:33260587; overexpression, classical genetics, stronger sensitivity to mild oxidative stress PMID:33260587
- IMP21: null, homozygous diploid, competitive growth PMID:16738548
- SLA1 (cytoskeletal protein-binding protein SLA1): null, homozygous diploid, competitive growth PMID:16738548; null, homozygous diploid, systematic mutation set, decreased viability in high concentrations of H2O2 after exposure to low concentrations PMID:18206664
- IZH3: null, systematic mutation set PMID:11816028
- COQ2: null, homozygous diploid, competitive growth PMID:16738548
- HER2: null, homozygous diploid, competitive growth PMID:16738548
- SOD1: null, systematic mutation set, decreased growth in 2 mM H2O2 PMID:15641941; null, classical genetics, galactose PMID:17884808; null, systematic mutation set PMID:19638689; 4 more
- MGR2: null, homozygous diploid, competitive growth PMID:16738548
- ADH5: null, homozygous diploid, competitive growth PMID:16738548
- HHO1: null, homozygous diploid, competitive growth PMID:16738548
- ATP4: null, homozygous diploid, competitive growth PMID:16738548; null, classical genetics PMID:20955007
- UBP6: null, systematic mutation set PMID:19638689
- SNU13: null, heterozygous diploid, systematic mutation set PMID:24410772
- HSH49: null, heterozygous diploid, systematic mutation set PMID:24410772
- TFC6: null, heterozygous diploid, systematic mutation set PMID:24410772
- DBP10: null, heterozygous diploid, systematic mutation set PMID:24410772
- GPI1: null, heterozygous diploid, systematic mutation set PMID:24410772
- TEL1: null, homozygous diploid, competitive growth PMID:16738548; null, classical genetics, Effect ameliorated by quercetin, which protects yeast tel1-Δ mutant cells exposed to different oxida PMID:29606760
- GLR1: null, systematic mutation set, decreased growth in 2 mM H2O2 PMID:15641941; null, homozygous diploid, competitive growth PMID:16738548; null, classical genetics PMID:18557947; 2 more
- MAC1: null, systematic mutation set, decreased growth in 2 mM H2O2 PMID:15641941
- CCS1: null, systematic mutation set, fails to grow in 2 mM H2O2 PMID:15641941
- NAM8: null, homozygous diploid, competitive growth PMID:16738548
- DIC1: null, classical genetics, glycerol PMID:29211846
- COA2: null, classical genetics PMID:22219186
- SSK1: null, homozygous diploid, competitive growth PMID:16738548; null, classical genetics PMID:27554843
- MIG3: null, homozygous diploid, competitive growth PMID:16738548
- COX10: null, homozygous diploid, competitive growth PMID:16738548
- VMA3: null, systematic mutation set, decreased growth in 2 mM H2O2 PMID:15641941; null, homozygous diploid PMID:16989656; null, systematic mutation set PMID:19638689; 2 more
- COX3: null, classical genetics PMID:17430883
- RAD23: null, homozygous diploid, competitive growth PMID:16738548
- SMA1: null, homozygous diploid, competitive growth PMID:16738548
- ZWF1 (glucose-6-phosphate dehydrogenase): null, classical genetics PMID:2269430; null, classical genetics PMID:16914749; null, homozygous diploid, systematic mutation set, decreased viability in high concentrations of H2O2 after exposure to low concentrations PMID:18206664
- AQY2 (Aqy2p): null, homozygous diploid, competitive growth PMID:16738548
- GTT2: null, homozygous diploid, competitive growth PMID:16738548
- FKH2: null, homozygous diploid, competitive growth PMID:16738548; null, classical genetics PMID:22438832; null, classical genetics PMID:23874301
- EAF7: null, homozygous diploid, competitive growth PMID:16738548
- YBL070C: null, homozygous diploid, competitive growth PMID:16738548
- ISU1: null, homozygous diploid, competitive growth PMID:16738548
- DSE2: null, homozygous diploid, competitive growth PMID:16738548
- PDA1: null, homozygous diploid, competitive growth PMID:16738548
- MRP7: null, systematic mutation set PMID:19638689
- DFP4: null, homozygous diploid, competitive growth PMID:16738548
- SLF1: null, homozygous diploid, competitive growth PMID:16738548
- CIN4: null, homozygous diploid, competitive growth PMID:16738548
- TRX1 (thioredoxin TRX1): null, heterozygous diploid, systematic mutation set PMID:24410772
- HMO1 (Hmo1p): null, homozygous diploid PMID:16989656
- UTR5: null, heterozygous diploid, systematic mutation set PMID:24410772
- FIS1: null, homozygous diploid, competitive growth PMID:16738548
- YEN1: null, homozygous diploid, competitive growth PMID:16738548
- MRS1: null, homozygous diploid, competitive growth PMID:16738548
- NFS1: reduction of function, classical genetics PMID:28941588
- RIM15: null, homozygous diploid, competitive growth PMID:16738548; repressible, classical genetics PMID:22319457; null, classical genetics, moderate increase in sensitivity towards hydrogen peroxide PMID:40924759
- CIS1: null, systematic mutation set PMID:19638689
- IMP2: null, homozygous diploid, competitive growth PMID:16738548
- YFH1: null, classical genetics PMID:9180083; null, systematic mutation set PMID:11816028
- SIM1: null, homozygous diploid, competitive growth PMID:16738548
- HAP5: null, homozygous diploid, competitive growth PMID:16738548
- UBP3 (mRNA-binding ubiquitin-specific protease UBP3): null, classical genetics, YNB PMID:30366994
- FRE7: null, systematic mutation set PMID:11816028
- MET30: null, heterozygous diploid, systematic mutation set PMID:24410772
- MF(ALPHA)2 (Mf(Alpha)2p): null, classical genetics, 38.4% decrease in oxidative tolerance relative to wt after treatment with H2O2 PMID:41344776
- SAM37: null, homozygous diploid, systematic mutation set PMID:18224659
- NHA1: null, homozygous diploid, competitive growth PMID:16738548
- HSP32: null, classical genetics PMID:24706893
- YJR056C: null, systematic mutation set PMID:11816028
- PIM1: null, classical genetics PMID:30301782
- COX15: null, homozygous diploid, competitive growth PMID:16738548
- SWS2: null, systematic mutation set PMID:11816028
- COX5A: null, classical genetics, significant growth delay in the presence of hydrogen peroxide relative to wt both using a spot test, PMID:38416461
- BIR1 (survivin): null, classical genetics PMID:16608876
- RIP1: null, homozygous diploid, competitive growth PMID:16738548; null, classical genetics PMID:20955007
- SDP1: null, homozygous diploid, competitive growth PMID:16738548
- CRD1: null, systematic mutation set PMID:11816028; null, classical genetics, growth restored by glutathione supplementation PMID:31672571
- VMA16: null, systematic mutation set, fails to grow in 2 mM H2O2 PMID:15641941
- YNR042W: null, homozygous diploid, competitive growth PMID:16738548; null, systematic mutation set PMID:19638689
- FHL1: null, heterozygous diploid, systematic mutation set PMID:24410772
- NMD5: null, classical genetics PMID:17020589
- YER010C (bifunctional 4-hydroxy-4-methyl-2-oxoglutarate aldolase/oxaloacetate decarboxylase): null, homozygous diploid, competitive growth PMID:16738548
- TAX4: null, homozygous diploid, competitive growth PMID:16738548
- ATP2: null, homozygous diploid, competitive growth PMID:16738548
- RAD51: null, homozygous diploid, competitive growth PMID:16738548; null, classical genetics PMID:27838435; null, classical genetics PMID:33108581
- AVT4: null, systematic mutation set PMID:11816028
- YDL109C: null, systematic mutation set PMID:11816028
- SDH1: null, classical genetics, galactose PMID:17884808
- PRX1: null, classical genetics PMID:10821871; null, homozygous diploid, competitive growth PMID:16738548; null, classical genetics PMID:20955007
- NFG1: null, homozygous diploid, competitive growth PMID:16738548
- YDJ1: null, systematic mutation set, decreased growth in 2 mM H2O2 PMID:15641941; null, systematic mutation set PMID:19638689
- RDS2: null, homozygous diploid, competitive growth PMID:16738548
- AVT7: null, homozygous diploid, competitive growth PMID:16738548
- NCS2: null, systematic mutation set PMID:11816028
- IRA2: null, homozygous diploid, competitive growth PMID:16738548
- GEF1: null, homozygous diploid, competitive growth PMID:16738548
- TPD3: null, systematic mutation set, decreased growth in 2 mM H2O2 PMID:15641941
- HSP78: null, classical genetics PMID:20955007
- POG1 (Pog1p): null, homozygous diploid PMID:23800735
- MOH1: null, homozygous diploid, competitive growth PMID:16738548
- YDC1: overexpression, classical genetics PMID:18500447
- DLD3: null, homozygous diploid, competitive growth PMID:16738548
- HTB2: null, homozygous diploid, competitive growth PMID:16738548
- RPE1: null, homozygous diploid, systematic mutation set, decreased viability in high concentrations of H2O2 after exposure to low concentrations PMID:18206664
- CKB2: null, homozygous diploid, competitive growth PMID:16738548
- SDO1: null, classical genetics, sensitivity to H2O2 is partially reversed by treatment with iron chelator BPS PMID:32944219
- NCL1: null, homozygous diploid, competitive growth PMID:16738548; null, systematic mutation set PMID:11816028
- VMA11: null, systematic mutation set, decreased growth in 2 mM H2O2 PMID:15641941; null, homozygous diploid PMID:16989656
- TOM5: null, homozygous diploid, systematic mutation set PMID:18224659
- SHE1: null, homozygous diploid, competitive growth PMID:16738548
- VAC7: null, homozygous diploid PMID:16989656
- YJL022W: null, homozygous diploid, competitive growth PMID:16738548
- VMA21 (Vma21p): null, systematic mutation set, decreased growth in 2 mM H2O2 PMID:15641941; null, homozygous diploid PMID:16989656
- GOT1: null, homozygous diploid, competitive growth PMID:16738548
- FSH2: overexpression, classical genetics, growth decreased relative to wt after hydrogen peroxide treatment PMID:30776074
- SEN1: unspecified, classical genetics PMID:27718307
- GRX6: null, classical genetics PMID:18400945
- PNT1: null, homozygous diploid, competitive growth PMID:16738548
- IGO2: null, homozygous diploid, competitive growth PMID:16738548
- JEM1: null, homozygous diploid, competitive growth PMID:16738548
- MED2: null, systematic mutation set, decreased growth in 2 mM H2O2 PMID:15641941; null, systematic mutation set PMID:11816028
- CHS7: null, homozygous diploid, competitive growth PMID:16738548
- YLL047W: null, homozygous diploid, competitive growth PMID:16738548
- TOM71: null, homozygous diploid, competitive growth PMID:16738548
- RRP4: null, heterozygous diploid, systematic mutation set PMID:24410772
- VPS21: null, homozygous diploid, competitive growth PMID:16738548
- LOG1: null, homozygous diploid, competitive growth PMID:16738548; null, systematic mutation set PMID:11816028
- FBP26 (fructose-2,6-bisphosphatase): null, homozygous diploid, competitive growth PMID:16738548
- DPC25: null, homozygous diploid, competitive growth PMID:16738548
- FET3: null, homozygous diploid, competitive growth PMID:16738548
- TRM3: null, systematic mutation set PMID:11816028; null, classical genetics, significant decrease in colony formation after acute exposure to hydrogen peroxide induced oxidative PMID:32053677; null, classical genetics, supersensitive to chronic hydrogen peroxide induced oxidative stress PMID:32053677
- TOD6: null, homozygous diploid, competitive growth PMID:16738548
- VPH2: null, homozygous diploid PMID:16989656
- BCY1 (cAMP-dependent protein kinase regulatory subunit BCY1): unspecified, heterozygous diploid PMID:16597929; null, classical genetics, pronounced hydrogen peroxide hyper-sensitivity PMID:40924759
- OMA1: null, classical genetics PMID:30301782
- EGH1 (hydrolase): null, homozygous diploid, competitive growth PMID:16738548
- TUP1: null, classical genetics PMID:35123133
- MCD1: conditional, classical genetics, semi-permissive temperature (31°C), highly sensitive to H2O2 induced oxidative stress PMID:34897432
- KSP1: null, homozygous diploid, competitive growth PMID:16738548
- RRG9: null, homozygous diploid, competitive growth PMID:16738548
- CYB5: null, homozygous diploid, competitive growth PMID:16738548
- PET494 (Pet494p): null, homozygous diploid, competitive growth PMID:16738548
- FLO10: null, homozygous diploid, competitive growth PMID:16738548
- CRR1: null, homozygous diploid, competitive growth PMID:16738548
- POR2: null, homozygous diploid, competitive growth PMID:16738548
- EAF5: null, homozygous diploid, competitive growth PMID:16738548
- SRS2: null, homozygous diploid, systematic mutation set, 1 hour treatment PMID:12077312; null, homozygous diploid, competitive growth PMID:16738548
- HSP33 (glutathione-independent methylglyoxalase family protein): null, classical genetics PMID:24706893
- LSM12: null, classical genetics, YNB PMID:30366994
- COX16: null, homozygous diploid, competitive growth PMID:16738548
- SGF73 (deubiquitination module subunit SGF73): null, homozygous diploid, competitive growth PMID:16738548
- ROX3: null, classical genetics PMID:16219769; null, classical genetics PMID:24005039
- AIM19: null, homozygous diploid, competitive growth PMID:16738548
- RAD59 (Rad59p): null, homozygous diploid, systematic mutation set, 1 hour treatment PMID:12077312; null, homozygous diploid, competitive growth PMID:16738548; null, systematic mutation set PMID:11816028
- CAT5: null, homozygous diploid, competitive growth PMID:16738548; null, classical genetics PMID:20955007; activation, classical genetics, decreased survival in the phosphodeficient mutant relative to wt treated with H2O2 PMID:28357388; 1 more
- MDL1: overexpression, classical genetics PMID:12875842
- PIL1: null, classical genetics PMID:20955007
- GRX4: null, classical genetics PMID:20889785
- EEB1: null, homozygous diploid, competitive growth PMID:16738548
- NSR1: null, homozygous diploid PMID:16989656
- PTC1 (type 2C protein phosphatase PTC1): null, homozygous diploid, competitive growth PMID:16738548
- AST1: null, homozygous diploid, competitive growth PMID:16738548
- ERG24: null, homozygous diploid PMID:16989656
- CBS1: null, homozygous diploid, competitive growth PMID:16738548
- TRM13: null, classical genetics, significant decrease in colony formation after acute exposure to hydrogen peroxide induced oxidative PMID:32053677; null, classical genetics, increased sensitivity to chronic hydrogen peroxide induced oxidative stress PMID:32053677
- RUD3: null, homozygous diploid, competitive growth PMID:16738548
- GRX1: null, homozygous diploid, competitive growth PMID:16738548; null, heterozygous diploid, systematic mutation set PMID:24410772
- SAS3: null, homozygous diploid, competitive growth PMID:16738548
- MEC3: null, homozygous diploid, systematic mutation set, 1 hour treatment PMID:12077312
- MHO1 (Mho1p): null, homozygous diploid, competitive growth PMID:16738548
- COX20: null, homozygous diploid, competitive growth PMID:16738548; null, classical genetics PMID:17430883
- POT1: null, homozygous diploid, competitive growth PMID:16738548
- ICS3: null, classical genetics PMID:26127016
- GAT4 (Gat4p): null, homozygous diploid, competitive growth PMID:16738548
- GCN5: null, classical genetics PMID:25755069
- ASG1: null, homozygous diploid, competitive growth PMID:16738548
- HAB1: null, homozygous diploid, competitive growth PMID:16738548
- TRX2: null, classical genetics PMID:16862604; null, heterozygous diploid, systematic mutation set PMID:24410772
- GIP3: null, homozygous diploid, competitive growth PMID:16738548
- COX2: null, classical genetics PMID:17430883
- PET122: null, homozygous diploid, competitive growth PMID:16738548
- TDA5: null, homozygous diploid, systematic mutation set, 1 hour treatment PMID:12077312
- FSH1: overexpression, classical genetics, growth decreased relative to wt after hydrogen peroxide treatment PMID:30776074
- COX9: null, homozygous diploid, competitive growth PMID:16738548
- CYT1: null, homozygous diploid, competitive growth PMID:16738548
- RHO2: null, homozygous diploid, competitive growth PMID:16738548
- PMR1: null, homozygous diploid PMID:16989656
- HXT12: null, homozygous diploid, competitive growth PMID:16738548
- TFG1 (transcription factor IIF subunit TFG1): null, heterozygous diploid, systematic mutation set PMID:24410772
- SMC3 (cohesin subunit SMC3): conditional, classical genetics, semi-permissive temperature (30°C), highly sensitive to H2O2 induced oxidative stress PMID:34897432
- MRPS28: null, homozygous diploid, competitive growth PMID:16738548
- BIT2: null, homozygous diploid, competitive growth PMID:16738548
- IMP1: null, homozygous diploid, competitive growth PMID:16738548
- SCH9: null, systematic mutation set PMID:17568771
- RPL20A: null, homozygous diploid, systematic mutation set, 1 hour treatment PMID:12077312; null, homozygous diploid, competitive growth PMID:16738548
- SLG1 (Slg1p): null, classical genetics PMID:15385622
- CAT2: null, classical genetics PMID:18427809
- RPL22A: null, classical genetics PMID:22760636
- CBP1 (Cbp1p): null, homozygous diploid, competitive growth PMID:16738548
- RTT101: null, systematic mutation set PMID:11816028
- ESF1: null, heterozygous diploid, systematic mutation set PMID:24410772
- VMA8: null, systematic mutation set, decreased growth in 2 mM H2O2 PMID:15641941; null, homozygous diploid PMID:16989656
- POS5: null, systematic mutation set, decreased growth in 2 mM H2O2 PMID:15641941
- SPT15: null, systematic mutation set PMID:24633583
- MCT1: null, homozygous diploid, competitive growth PMID:16738548
- CLA4: null, homozygous diploid, competitive growth PMID:16738548
- MGM101: null, homozygous diploid, competitive growth PMID:16738548; conditional, classical genetics, growth on nonfermentable carbon sources | semi-permissive te PMID:22027892
- MAP2: null, homozygous diploid, competitive growth PMID:16738548
- PDX3 (pyridoxamine-phosphate oxidase PDX3): null, homozygous diploid PMID:17224143
- RAD57: null, homozygous diploid, systematic mutation set, 1 hour treatment PMID:12077312; null, homozygous diploid, competitive growth PMID:16738548
- PTR2: null, classical genetics, YNB PMID:30366994
- KIN3: null, classical genetics PMID:21577056
- HPM1: null, classical genetics, YPD PMID:35609787
- YNR021W: null, systematic mutation set PMID:11816028
- PRO1: null, systematic mutation set, fails to grow in 2 mM H2O2 PMID:15641941; null, homozygous diploid PMID:16989656; null, classical genetics PMID:27442630
- COR1 (ubiquinol--cytochrome-c reductase subunit COR1): null, homozygous diploid, competitive growth PMID:16738548
- CDC1: null, heterozygous diploid, systematic mutation set PMID:24410772
- SET6: null, homozygous diploid, competitive growth PMID:16738548
- ITC1: null, systematic mutation set PMID:11816028
- YJL206C: null, systematic mutation set PMID:11816028
- YGR291C: null, homozygous diploid, competitive growth PMID:16738548
- FRE5: null, classical genetics, significant decrease in colony formation in the null mutant of genes with UUC-enriched transcripts,  PMID:32053677
- SSQ1: null, systematic mutation set, decreased growth in 2 mM H2O2 PMID:15641941
- DSS1: null, homozygous diploid, competitive growth PMID:16738548
- YCL042W (uncharacterized protein): null, homozygous diploid, competitive growth PMID:16738548
- RRG7: null, homozygous diploid, competitive growth PMID:16738548
- INO1: null, homozygous diploid, competitive growth PMID:16738548
- MAS1: null, heterozygous diploid, systematic mutation set PMID:24410772
- GPP1: null, homozygous diploid, competitive growth PMID:16738548; null, classical genetics PMID:19424415
- GCS1: null, homozygous diploid, competitive growth PMID:16738548
- ATG36: null, homozygous diploid, competitive growth PMID:16738548
- CCM1: null, homozygous diploid, competitive growth PMID:16738548
- GTR1: null, classical genetics PMID:19374031; activation, classical genetics, active GTP-bound mutant displays increased sensitivity to H2O2-induced oxidative stress; similar res PMID:35158208
- RAD50: null, homozygous diploid, competitive growth PMID:16738548
- IBA57: null, homozygous diploid, competitive growth PMID:16738548
- MXR1 (peptide-methionine-S-sulfoxide reductase): null, classical genetics PMID:9275166; null, classical genetics PMID:19049972
- PNP1: null, homozygous diploid, competitive growth PMID:16738548
- ESL2: null, homozygous diploid, competitive growth PMID:16738548
- STB5: null, classical genetics PMID:16914749
- LSM4: reduction of function, classical genetics, increased sensitivity to oxidative stress in H2O2-treated cells PMID:37762007
- NAM2: null, systematic mutation set PMID:19638689
- CSF1: null, homozygous diploid, competitive growth PMID:16738548
- MF(ALPHA)1: null, homozygous diploid, competitive growth PMID:16738548
- XBP1: null, homozygous diploid, competitive growth PMID:16738548
- NCE102 (Nce102p): null, classical genetics, significant reduction in cell growth relative to wt in the presence of H2O2 using spot test analysis PMID:39102301
- AXL2: null, homozygous diploid, competitive growth PMID:16738548
- PAA1: null, homozygous diploid, competitive growth PMID:16738548
- TBF1: null, heterozygous diploid, systematic mutation set PMID:24410772
- RAD27: null, homozygous diploid, competitive growth PMID:16738548
- MET18: null, systematic mutation set, decreased growth in 2 mM H2O2 PMID:15641941; null, heterozygous diploid PMID:28828388
- IES2: null, systematic mutation set PMID:11816028
- SEC23: null, heterozygous diploid, systematic mutation set PMID:24410772
- KHA1: null, homozygous diploid, competitive growth PMID:16738548
- NEO1: null, heterozygous diploid, systematic mutation set PMID:24410772
- WSS1 (metalloendopeptidase WSS1): null, homozygous diploid, competitive growth PMID:16738548
- TRM7: null, classical genetics, significant decrease in colony formation after acute exposure to hydrogen peroxide induced oxidative PMID:32053677; null, classical genetics, increased sensitivity to chronic hydrogen peroxide induced oxidative stress PMID:32053677
- ASF1: null, classical genetics PMID:20832724
- TKL2: null, homozygous diploid, systematic mutation set, decreased viability in high concentrations of H2O2 after exposure to low concentrations PMID:18206664
